Phenotype: Muscular dystrophy
Organism: Homo sapiens
Source: Human Phenotype Ontology gene annotations
The term dystrophy means abnormal growth. However, muscular dystrophy is used to describe primary myopathies with a genetic basis and a progressive course characterized by progressive skeletal muscle weakness and wasting, defects in muscle proteins, and histological features of muscle fiber degeneration (necrosis) and regeneration. If possible, it is preferred to use other HPO terms to describe the precise phenotypic abnormalities.
Identifier: HP:0003560
Parent terms: is a Abnormal skeletal muscle morphology
Child terms with annotated genes: Limb-girdle muscular dystrophy (17); Scapulohumeral muscular dystrophy (2)

Genes with this phenotype in their diseases (73):
- POMGNT2 (protein O-linked mannose N-acetylglucosaminyltransferase 2 (beta 1,4-)): muscular dystrophy-dystroglycanopathy (congenital with brain and eye anomalies), type a, 8 (OMIM:614830, 6/6); Walker-Warburg syndrome (ORPHA:899, very frequent)
- CAPN3 (calpain 3): autosomal recessive limb-girdle muscular dystrophy type 2A (OMIM:253600); Calpain-3-related limb-girdle muscular dystrophy R1 (ORPHA:267, frequent)
- B4GAT1 (beta-1,4-glucuronyltransferase 1): Walker-Warburg syndrome (ORPHA:899, very frequent); muscular dystrophy-dystroglycanopathy (congenital with brain and eye anomalies), type A13 (OMIM:615287)
- TRAPPC11 (trafficking protein particle complex subunit 11): TRAPPC11-related limb-girdle muscular dystrophy R18 (ORPHA:369840, frequent)
- TRIP13 (thyroid hormone receptor interactor 13): Mosaic variegated aneuploidy syndrome (ORPHA:1052, very frequent)
- LIMS2 (LIM zinc finger domain containing 2): autosomal recessive limb-girdle muscular dystrophy type 2W (OMIM:616827)
- CHKB (choline kinase beta): megaconial type congenital muscular dystrophy (OMIM:602541, 15/15)
- TRIM32 (tripartite motif containing 32): autosomal recessive limb-girdle muscular dystrophy type 2H (OMIM:254110)
- SYNE2 (spectrin repeat containing nuclear envelope protein 2): Emery-Dreifuss muscular dystrophy 5, autosomal dominant (OMIM:612999)
- CEP57 (centrosomal protein 57): Mosaic variegated aneuploidy syndrome (ORPHA:1052, very frequent)
- COL6A1 (collagen type VI alpha 1 chain): Ullrich congenital muscular dystrophy 1A (OMIM:254090); Bethlem muscular dystrophy (ORPHA:610, very frequent)
- COL6A3 (collagen type VI alpha 3 chain): Bethlem muscular dystrophy (ORPHA:610, very frequent)
- DYSF (dysferlin): Miyoshi muscular dystrophy 1 (OMIM:254130); autosomal recessive limb-girdle muscular dystrophy type 2B (OMIM:253601)
- POPDC1 (popeye domain cAMP effector 1): autosomal recessive limb-girdle muscular dystrophy type 2X (OMIM:616812)
- BET1 (Bet1 golgi vesicular membrane trafficking protein): muscular dystrophy, congenital, with rapid progression (OMIM:254100)
- JAG2 (jagged canonical Notch ligand 2): muscular dystrophy, limb-girdle, autosomal recessive 27 (OMIM:619566, 12/14)
- NR0B1 (nuclear receptor subfamily 0 group B member 1): X-linked adrenal hypoplasia congenita (OMIM:300200)
- PNKP (polynucleotide kinase 3'-phosphatase): Ataxia-oculomotor apraxia type 4 (ORPHA:459033, occasional)
- COL4A1 (collagen type IV alpha 1 chain): Walker-Warburg syndrome (ORPHA:899, very frequent)
- TRIP4 (thyroid hormone receptor interactor 4): congenital muscular dystrophy-respiratory failure-skin abnormalities-joint hyperlaxity syndrome (OMIM:617066, 4/4)
- SELENON (selenoprotein N): Classic multiminicore myopathy (ORPHA:324604, very frequent); rigid spine muscular dystrophy 1 (OMIM:602771)
- FKRP (fukutin related protein): muscular dystrophy-dystroglycanopathy (congenital with brain and eye anomalies), type A1 (OMIM:236670); Walker-Warburg syndrome (ORPHA:899, very frequent); autosomal recessive limb-girdle muscular dystrophy type 2I (OMIM:607155); 5 more
- LMNA (lamin A/C): Familial dilated cardiomyopathy with conduction defect due to LMNA mutation (ORPHA:300751, occasional); familial partial lipodystrophy, Dunnigan type (OMIM:151660, 1/6); Emery-Dreifuss muscular dystrophy 3, autosomal recessive (OMIM:616516); 1 more
- POMGNT1 (protein O-linked mannose N-acetylglucosaminyltransferase 1 (beta 1,2-)): muscular dystrophy-dystroglycanopathy (congenital with brain and eye anomalies), type A3 (OMIM:253280); Walker-Warburg syndrome (ORPHA:899, very frequent); Congenital muscular dystrophy with cerebellar involvement (ORPHA:370959, very frequent); 2 more
- CAVIN1 (caveolae associated protein 1): congenital generalized lipodystrophy type 4 (OMIM:613327)
- HNRNPA1 (heterogeneous nuclear ribonucleoprotein A1): distal myopathy 3 (OMIM:610099); amyotrophic lateral sclerosis type 20 (OMIM:615426)
- GMPPB (GDP-mannose pyrophosphorylase B): muscular dystrophy-dystroglycanopathy (congenital with brain and eye anomalies), type A14 (OMIM:615350); muscular dystrophy-dystroglycanopathy type B14 (OMIM:615351); autosomal recessive limb-girdle muscular dystrophy type 2T (OMIM:615352); 1 more
- SGCB (sarcoglycan beta): autosomal recessive limb-girdle muscular dystrophy type 2E (OMIM:604286)
- TCAP (titin-cap): autosomal recessive limb-girdle muscular dystrophy type 2G (OMIM:601954)
- DPM1 (dolichyl-phosphate mannosyltransferase subunit 1, catalytic): congenital disorder of glycosylation type 1E (OMIM:608799); DPM1-CDG (ORPHA:79322, occasional)
- RXYLT1 (ribitol xylosyltransferase 1): Walker-Warburg syndrome (ORPHA:899, very frequent)
- PLIN4 (perilipin 4): vacuolar Neuromyopathy (OMIM:601846)
- AHCY (adenosylhomocysteinase): S-adenosylhomocysteine hydrolase deficiency (ORPHA:88618, frequent)
- POMT1 (protein O-mannosyltransferase 1): muscular dystrophy-dystroglycanopathy (congenital with brain and eye anomalies), type A1 (OMIM:236670); Walker-Warburg syndrome (ORPHA:899, very frequent); Congenital muscular dystrophy without intellectual disability (ORPHA:370980, very frequent); 4 more
- DAG1 (dystroglycan 1): Walker-Warburg syndrome (ORPHA:899, very frequent); autosomal recessive limb-girdle muscular dystrophy type 2P (OMIM:613818); muscular dystrophy-dystroglycanopathy (congenital with brain and eye anomalies), type A9 (OMIM:616538)
- B3GALNT2 (beta-1,3-N-acetylgalactosaminyltransferase 2): Walker-Warburg syndrome (ORPHA:899, very frequent); muscular dystrophy-dystroglycanopathy (congenital with brain and eye anomalies), type a, 11 (OMIM:615181)
- CAV3 (caveolin 3): isolated elevated serum creatine phosphokinase levels (OMIM:123320)
- TNPO3 (transportin 3): autosomal dominant limb-girdle muscular dystrophy type 1F (OMIM:608423)
- DPM3 (dolichyl-phosphate mannosyltransferase subunit 3, regulatory): DPM3-CDG (ORPHA:263494, frequent)
- BUB1B (BUB1 mitotic checkpoint serine/threonine kinase B): Mosaic variegated aneuploidy syndrome (ORPHA:1052, very frequent)
- PLEC (plectin): Epidermolysis bullosa simplex with pyloric atresia (ORPHA:158684, occasional); epidermolysis bullosa simplex 5B, with muscular dystrophy (OMIM:226670); autosomal recessive limb-girdle muscular dystrophy type 2Q (OMIM:613723)
- SGCD (sarcoglycan delta): autosomal recessive limb-girdle muscular dystrophy type 2F (OMIM:601287)
- GK (glycerol kinase): inborn glycerol kinase deficiency (OMIM:307030)
- PIEZO2 (piezo type mechanosensitive ion channel component 2): Marden-Walker syndrome (ORPHA:2461, very frequent)
- RYR1 (ryanodine receptor 1): congenital multicore myopathy with external ophthalmoplegia (OMIM:255320); Congenital multicore myopathy with external ophthalmoplegia (ORPHA:98905, frequent)
- FKTN (fukutin): Congenital muscular dystrophy, Fukuyama type (ORPHA:272, very frequent); muscular dystrophy-dystroglycanopathy (congenital with brain and eye anomalies), type A1 (OMIM:236670); Walker-Warburg syndrome (ORPHA:899, very frequent); 4 more
- ITGB4 (integrin subunit beta 4): Epidermolysis bullosa simplex with pyloric atresia (ORPHA:158684, occasional)
- MYH7 (myosin heavy chain 7): Classic multiminicore myopathy (ORPHA:324604, very frequent)
- POMT2 (protein O-mannosyltransferase 2): muscular dystrophy-dystroglycanopathy (congenital with brain and eye anomalies), type A1 (OMIM:236670); Walker-Warburg syndrome (ORPHA:899, very frequent); Congenital muscular dystrophy with cerebellar involvement (ORPHA:370959, very frequent); 3 more
- TOR1AIP1 (torsin 1A interacting protein 1): autosomal recessive limb-girdle muscular dystrophy type 2Y (OMIM:617072)
- BUB3 (BUB3 mitotic checkpoint protein): Mosaic variegated aneuploidy syndrome (ORPHA:1052, very frequent)
- COL12A1 (collagen type XII alpha 1 chain): Ullrich congenital muscular dystrophy 2 (OMIM:616470); Bethlem muscular dystrophy (ORPHA:610, very frequent)
- COL6A2 (collagen type VI alpha 2 chain): Bethlem muscular dystrophy (ORPHA:610, very frequent)
- SCN5A (sodium voltage-gated channel alpha subunit 5): Isolated atrial standstill (ORPHA:1344, frequent)
- CRYAB (crystallin alpha B): fatal infantile hypertonic myofibrillar myopathy (OMIM:613869)
- SGCA (sarcoglycan alpha): Alpha-sarcoglycan-related limb-girdle muscular dystrophy R3 (ORPHA:62, frequent)
- POMK (protein O-mannose kinase): muscular dystrophy-dystroglycanopathy (congenital with brain and eye anomalies), type a, 12 (OMIM:615249, 1/1); Walker-Warburg syndrome (ORPHA:899, very frequent); Congenital muscular dystrophy with cerebellar involvement (ORPHA:370959, very frequent); 1 more
- ITGA7 (integrin subunit alpha 7): congenital muscular dystrophy due to integrin alpha-7 deficiency (OMIM:613204)
- LARGE1 (LARGE xylosyl- and glucuronyltransferase 1): muscular dystrophy-dystroglycanopathy (congenital with brain and eye anomalies), type A1 (OMIM:236670); Walker-Warburg syndrome (ORPHA:899, very frequent); muscular dystrophy-dystroglycanopathy type B6 (OMIM:608840); 1 more
- DNAJB6 (DnaJ heat shock protein family (Hsp40) member B6): autosomal dominant limb-girdle muscular dystrophy type 1D (DNAJB6) (OMIM:603511)
- SGCG (sarcoglycan gamma): autosomal recessive limb-girdle muscular dystrophy type 2C (OMIM:253700)
- BUB1 (BUB1 mitotic checkpoint serine/threonine kinase): Mosaic variegated aneuploidy syndrome (ORPHA:1052, very frequent)
- TMEM43 (transmembrane protein 43): Emery-Dreifuss muscular dystrophy 7, autosomal dominant (OMIM:614302)
- DMD (dystrophin): Duchenne muscular dystrophy (OMIM:310200); Becker muscular dystrophy (OMIM:300376)
- NPPA (natriuretic peptide A): Isolated atrial standstill (ORPHA:1344, frequent)
- LAMA2 (laminin subunit alpha 2): Laminin subunit alpha 2-related congenital muscular dystrophy (ORPHA:258, very frequent); congenital merosin-deficient muscular dystrophy 1A (OMIM:607855)
- ANO5 (anoctamin 5): Miyoshi muscular dystrophy 3 (OMIM:613319); autosomal recessive limb-girdle muscular dystrophy type 2L (OMIM:611307)
- BAG3 (BAG cochaperone 3): myofibrillar myopathy 6 (OMIM:612954)
- SYNE1 (spectrin repeat containing nuclear envelope protein 1): Emery-Dreifuss muscular dystrophy 4, autosomal dominant (OMIM:612998)
- CRPPA (CDP-L-ribitol pyrophosphorylase A): Walker-Warburg syndrome (ORPHA:899, very frequent); Congenital muscular dystrophy without intellectual disability (ORPHA:370980, very frequent); muscular dystrophy-dystroglycanopathy (congenital with brain and eye anomalies), type A, 7 (OMIM:614643)
- TTN (titin): Classic multiminicore myopathy (ORPHA:324604, very frequent); autosomal recessive limb-girdle muscular dystrophy type 2J (OMIM:608807); tibial muscular dystrophy (OMIM:600334)
- LIPE (lipase E, hormone sensitive type): LIPE-related familial partial lipodystrophy (OMIM:615980, occasional)
- SIL1 (SIL1 nucleotide exchange factor): Marinesco-Sjögren syndrome (ORPHA:559, frequent)

Genes in whose patients this phenotype was looked for and not seen (1):
- POPDC2 (popeye domain cAMP effector 2): Cardiac Conduction Disease with or without Dilated Cardiomyopathy 2 (OMIM:621367, 0/6)

Further genes annotated to more specific terms (7):
- ACTA1 (actin alpha 1, skeletal muscle)
- EMD (emerin)
- FHL1 (four and a half LIM domains 1)
- FRG1 (FSHD region gene 1)
- HNRNPDL (heterogeneous nuclear ribonucleoprotein D like)
- POGLUT1 (protein O-glucosyltransferase 1)
- SMCHD1 (structural maintenance of chromosomes flexible hinge domain containing 1)
